Profound Global Developmental Delay
Homo sapiens, Harmonizome dataset DisGeNET Gene-Disease Associations

Link: https://www.disgenet.org/browser/0/1/0/C3553450
Set type: disease
Association: gene-disease associations curated from genetic association studies
Measurement: genetic association by data aggregation from genome-wide association and other genetic association studies

Genes (57):
- NDE1 (nudE neurodevelopment protein 1)
- PEX2 (peroxisomal biogenesis factor 2)
- PPP2R1A (protein phosphatase 2 scaffold subunit Aalpha)
- PEX13 (peroxisomal biogenesis factor 13)
- PEX19 (peroxisomal biogenesis factor 19)
- PEX26 (peroxisomal biogenesis factor 26)
- PGAP3 (post-GPI attachment to proteins phospholipase 3)
- PSAT1 (phosphoserine aminotransferase 1)
- ASNS (asparagine synthetase (glutamine-hydrolyzing))
- MTOR (mechanistic target of rapamycin kinase)
- TELO2 (telomere maintenance 2)
- PEX11B (peroxisomal biogenesis factor 11 beta)
- ATRX (ATRX chromatin remodeler)
- BCL11A (BCL11 transcription factor A)
- CAMK2B (calcium/calmodulin dependent protein kinase II beta)
- UBA5 (ubiquitin like modifier activating enzyme 5)
- NACC1 (nucleus accumbens associated 1)
- LIAS (lipoic acid synthetase)
- PEX12 (peroxisomal biogenesis factor 12)
- PEX5 (peroxisomal biogenesis factor 5)
- UNC80 (unc-80 subunit of NALCN channel complex)
- COG7 (component of oligomeric golgi complex 7)
- DENND5A (DENN domain containing 5A)
- GRIA3 (glutamate ionotropic receptor AMPA type subunit 3)
- PIGQ (phosphatidylinositol glycan anchor biosynthesis class Q)
- TBCK (TBC1 domain containing kinase)
- PEX10 (peroxisomal biogenesis factor 10)
- ST3GAL5 (ST3 beta-galactoside alpha-2,3-sialyltransferase 5)
- EXOSC3 (exosome component 3)
- GRIN2A (glutamate ionotropic receptor NMDA type subunit 2A)
- SLC39A8 (solute carrier family 39 member 8)
- CRIPT (CXXC repeat containing interactor of PDZ3 domain)
- SETBP1 (SET binding protein 1)
- KCNQ2 (potassium voltage-gated channel subfamily Q member 2)
- PTCH1 (patched 1)
- AGTPBP1 (ATP/GTP binding carboxypeptidase 1)
- PRUNE1 (prune exopolyphosphatase 1)
- PRPS1 (phosphoribosyl pyrophosphate synthetase 1)
- PEX1 (peroxisomal biogenesis factor 1)
- MEFV (MEFV innate immunity regulator, pyrin)
- QARS1 (glutaminyl-tRNA synthetase 1)
- PARS2 (prolyl-tRNA synthetase 2, mitochondrial)
- ZNF335 (zinc finger protein 335)
- ARX (aristaless related homeobox)
- PEX6 (peroxisomal biogenesis factor 6)
- PLEKHG2 (pleckstrin homology and RhoGEF domain containing G2)
- PEX3 (peroxisomal biogenesis factor 3)
- OPA1 (OPA1 mitochondrial dynamin like GTPase)
- PEX16 (peroxisomal biogenesis factor 16)
- PLA2G6 (phospholipase A2 group VI)
- WDR4 (WDR4 tRNA N7-guanosine methyltransferase non-catalytic subunit)
- PIGS (phosphatidylinositol glycan anchor biosynthesis class S)
- LIPT2 (lipoyl(octanoyl) transferase 2)
- FARS2 (phenylalanyl-tRNA synthetase 2, mitochondrial)
- PEX14 (peroxisomal biogenesis factor 14)
- FDFT1 (farnesyl-diphosphate farnesyltransferase 1)
- FOXP1 (forkhead box P1)
